# ARGFX (arginine-fifty homeobox)

Organism: Homo sapiens
Source: ChEA3 tissue library, adipose
Content: genes co-expressed with the factor in samples of this tissue

Co-expressed genes (300):
RP11-267J23.1, ATP5F1EP2, HNRNPCL2, CTB-1048E9.7, RP11-80H5.5, RPL21P11, ZNF485, FBXO46, RPL31P3, EEF1A1P36, CTD-2550O8.7, NDUFB1, RP11-771F20.1, ZNF354B, RPS3AP49, UGT1A5, OLAH, ZNF3, UGT1A4, CYCSP45, DNAI3, STK26, CTD-2528L19.4, RPL36AP10, RPL37P2,
NUGGC, FDXR, WDR3, RP11-728K20.1, RP11-229M1.2, C5orf63, RWDD4P2, RP11-587D21.1, RPS3AP6, RPS3AP4, RPL21P18, ASCC3, FABP12, CPB2, CH17-64J14.6, RP11-366M4.19, ACSF2, ATP5PD, RP3-522P13.1, ZMAT5, EIF4A1P1, PKD2L1, RP11-25P11.2, TMEM135, CTD-2184D3.1,
RRM2B, RPS15AP5, CDKN1A, RP11-33A14.3, RPL7P47, GBE1, AL109923.1, MDM2, SNX18P7, ADORA2BP1, SLC2A14, CLUL1, RIMBP3B, RP11-367G18.2, ROS1, IRS4, ATP5F1AP2, WDR74, HSPA4L, CLCA2, RAD23BP1, HSPA8P16, RP1-273G13.1, NUDT4B, NUDT4P2,
TRPM1, GAS2L2, RPL35P1, CTD-2063L20.1, CCDC134, ATP5F1AP8, SPG7, RPL7P59, DAOA, CLPB, PRORP, CNTF, RPLP2P1, RPL7L1P3, PPIAP21, LRBA, RP11-360O19.5, RBMXL1, H2BP1, POLR1E, WDR49, FAM151A, YARS2, RP11-831H9.11, RP11-589F5.4,
ERCC8, AC097713.5, CTD-2272G21.2, AC009245.3, PCCB, EEF1A1P3, RP11-613M10.8, NPM1P40, ABCC11, AC114755.7, CD6, TRIM35, SLC7A6, PANK1, MAP6D1, KYAT3, GARIN1B, PTCHD4, AC005351.1, EARS2, RP1-228H13.1, HSD17B4, MANEA, FRRS1, SH3GL3,
MRPL50, FBXO22, LARS2, PLA2G10, PPIAL4F, AP000350.10, ASS1P7, SLC9A6, AC009133.22, XPNPEP1, STARD7, TMX2P1, MRPL30, MPC2, SHC1, RPL10AP3, CHAD, TAS2R8, RP11-7G12.1, AFG3L2, HSPA8P9, FAR2, ABCE1, NCR3LG1, RP11-451M19.2,
RP11-419M24.4, AC006539.2, SLC2A6, C1QBP, ATP5PB, H2AC10P, FOXD2, EEF1A1P32, SEC23A, RP11-296O14.1, EEF1A1P22, SLC39A9, HADHA, RPL7P61, SUCLA2P1, HSPA8P7, RPP40, FASTKD5, RP11-49K24.6, EEF1A1P30, PDHX, AEN, MTFP1, ZNF79, POLH,
LEKR1, ARMC8, TXNL1, SFXN1, GRPEL1, PDSS2, TRMT10C, MRPS10, GEMIN2, FTH1P21, FRMD8, NNT, IGHEP1, UROS, RPS3AP5, PRR25, RAP1GDS1, ADGRF3, EEF1A1P42, TALDO1, PRMT7, PDSS1, NME1, FOCAD, HSPA8P8,
GFM2, EI24, RP11-244F12.1, PNPO, STAR, CTD-2301A4.1, RP11-560I19.2, RP1, UGT1A3, COQ2, SNTB1, RPS23P9, PLCXD1, STK39, STARD4, BX842568.1, EEF1A1P1, ACSL5, RP4-612B15.2, SYN2, GATC, GS1-124K5.12, BZW1P2, TRUB1, AARS2,
KRT8P9, AC002310.10, MARS2, RPL7P53, RP11-849F2.7, EBP, RPS12P26, PRPSAP2, HACD1, TAF7L, RPS5P3, SLC25A52, ABHD14A-ACY1, CCDC169-SOHLH2, PGAM1P10, FASTKD2, RP11-158N24.1, ETFDH, RPUSD2, OXSM, RPL7P16, KLHL18, LRRN4CL, SACK1A, ALDH3B2,
GJD3, NFS1, RPL7P20, RPL21P119, HADHB, RPL7P27, EEF1A1P28, RPS12P23, EEF1A1P9, AQP11, RP11-692C23.1, RPL36AP40, ACLY, FANCB, ZNF35, RP11-463D19.2, PAICSP1, HSPA8P5, SLC25A22, FH, AP3B2, HNRNPKP4, AASDH, PDF, MLIP,
ATL2, RFPL4AL1, ALDH1B1, FASTKD4, CTD-3138B18.4, MRPL19, GAMT, ULBP3, FERMT1, ALAS1, NSDHL, FCRLB, AP000568.2, TPMTP1, VAX2, CTC-260F20.3, CIMIP7, RP11-489M13.1, C22orf15, SLC25A51, RPL9P31, SLC25A13, ZIC5, RP11-983G14.3, TTI1
